# cardiac muscle cell myoblast differentiation (GO:0060379)

Organism: Rattus norvegicus
Source: miEAA, GO Annotations indirect mature

microRNAs (9):
rno-miR-124-3p, rno-miR-34a-5p, rno-miR-133a-5p, rno-miR-145-5p, rno-miR-29a-3p, rno-miR-29b-3p, rno-miR-31a-5p, rno-miR-9a-5p, rno-miR-34a-3p
